WLIM2a binding targets
Arabidopsis thaliana, Plant Cistrome DAP-seq (O'Malley et al. 2016)

Family: LIM
Product: GATA type zinc finger transcription factor family protein
GEO sample: GSM1925378
Assay: DAP-seq on native, methylated leaf genomic DNA
Peaks: 222
Target rule: peak summit from 1,000 bp upstream to 200 bp downstream of the gene start

Genes with a peak near their start (55):
AT1G76800, CLUB, AT2G01023, ATOEP16-2, TLP7, mtACP2, VAR1, AT3G47380, AT3G50050, AT2G09840, NDB3, AT1G02410, AT1G21630, PRP4, AT4G08867, LigB, UMAMIT12, SEP1, AT3G10405, AT5G41850, AT5G17700, AT1G02405, AGP17, PHT4;2, AT1G65295,
AT5G39640, AT2G37750, AT5G49110, AT4G16140, ABF3, AT1G64760, AT2G07687, SDG35, AT2G40205, AT3G52960, AT1G11440, RL3, AT4G37240, AT3G61410, LEA, AT3G08650, MSRB4, NAP5, CRK40, AT1G14970, ATCHR12, YLS9, AKR4C8, AT3G41979, AT3G41761,
AT1G02575, PnsB2, BPM1, AT1G30790, AT2G32380
